Organism: Nakaseomyces glabratus CBS 138
Source: Gene Ontology annotations
Aspect: biological process
Evidence codes: IDA direct assay

Genes annotated directly (3):
- EPA1 (EPA1): acts upstream of or within, IDA PMID:31043520
- EPA6 (EPA6): acts upstream of or within, IDA PMID:31043520
- EPA7 (pseudo): acts upstream of or within, IDA PMID:31043520

GO term: cell-abiotic substrate adhesion
The attachment of a cell to an underlying abiotic (non-living) substrate via adhesion molecules.
Identifier: GO:0036164
Parent terms: is a cell-substrate adhesion
